GO term: glucose dehydrogenase (FAD, quinone) activity
Species: Drosophila melanogaster
Database: Gene Ontology annotations
Description: Catalysis of the reaction: a quinone + D-glucose = a quinol + D-glucono-1,5-lactone.
Identifier: GO:0140762
Parent terms: is a glucose dehydrogenase activity; is a oxidoreductase activity, acting on the CH-OH group of donors, quinone or similar compound as acceptor
Aspect: molecular function
Evidence codes: IEA electronic annotation; NAS non-traceable author statement

Genes annotated directly (1):
- Gld (Glucose dehydrogenase): enables, NAS PMID:3024970; NAS PMID:6413974; IEA
